Phenotype: abnormal development of basal body
Species: Xenopus laevis
Database: Xenbase phenotype annotations
Description: An abnormal development of the basal body.
Identifier: XPO:0132414

Genes whose perturbation gives this phenotype (4):
- kmt5c.S (lysine (K)-specific methyltransferase 5C S homeolog): morpholino injection PMID:37116939
- kmt5b.S (lysine methyltransferase 5B S homeolog): morpholino injection PMID:37116939
- kmt5c.L (lysine (K)-specific methyltransferase 5C L homeolog): morpholino injection PMID:37116939
- kmt5b.L (lysine methyltransferase 5B L homeolog): morpholino injection PMID:37116939
